Human coronavirus HKU1 nsp16 (gene: orf1ab)
Homo sapiens, Enrichr library Virus-Host PPI P-HIPSTer 2020

Set type: human proteins that interact, or are predicted to interact, with a virus or viral protein
Resource: http://phipster.org/

Genes (13):
- AHCY (adenosylhomocysteinase)
- BRCA1 (BRCA1 DNA repair associated)
- ELAVL1 (ELAV like RNA binding protein 1)
- GRB2 (growth factor receptor bound protein 2)
- PFAS (phosphoribosylformylglycinamidine synthase)
- RB1 (RB transcriptional corepressor 1)
- RBL1 (RB transcriptional corepressor like 1)
- RBL2 (RB transcriptional corepressor like 2)
- STAT1 (signal transducer and activator of transcription 1)
- YWHAB (tyrosine 3-monooxygenase/tryptophan 5-monooxygenase activation protein beta)
- YWHAG (tyrosine 3-monooxygenase/tryptophan 5-monooxygenase activation protein gamma)
- YWHAQ (tyrosine 3-monooxygenase/tryptophan 5-monooxygenase activation protein theta)
- YWHAZ (tyrosine 3-monooxygenase/tryptophan 5-monooxygenase activation protein zeta)
